Organism: Macaca mulatta
Source: Gene Ontology annotations
Aspect: molecular function
Evidence codes: IEA electronic annotation

Genes annotated directly: enables, IEA (35):
ALG6, RALGDS, B3GALNT2, B3GNT9, B3GALT2, UGT3A2, FUT8, DPM1, UGT2A3, B3GNT7, B3GNT3, B3GALT5, B3GALT6, B3GALT1, B3GALT9, UGT3A1, UGT8, GLT6D1, LARGE1, ALG8, ALG13, A4GALT, B3GNT5, B3GNT8, ABO,
B3GNT4, A4GNT, B4GALNT1, LOC720405, B4GALNT2, A3GALT2, B3GNT6, B3GALNT1, B3GALT4, B3GNT2

Further genes annotated to more specific terms (145):
A0A1D5Q1A9, A0A5F7ZJX0, A0A5F7ZUL7, AGL, ALG1, ALG10, ALG11, ALG12, ALG2, ALG3, ALG5, ALG9, B3GAT1, B3GAT2, B3GAT3, B3GLCT, B4GALNT3, B4GALNT4, B4GALT1, B4GALT2, B4GALT3, B4GALT4, B4GALT5, B4GALT6, B4GALT7,
B4GAT1, C1GALT1, CHPF, CHPF2, CHSY1, CHSY3, COLGALT1, COLGALT2, CSGALNACT1, CSGALNACT2, DPY19L1, DPY19L3, DPY19L4, EOGT, EPM2A, EXPH5, EXT1, EXT2, EXTL1, EXTL2, EXTL3, FUT1, FUT7, FUT9, GALNT1,
GALNT10, GALNT11, GALNT12, GALNT13, GALNT14, GALNT15, GALNT16, GALNT17, GALNT18, GALNT2, GALNT3, GALNT4, GALNT5, GALNT6, GALNT7, GALNT9, GALNTL6, GBA1, GBA2, GBE1, GCNT1, GCNT2, GCNT3, GCNT4, GCNT7,
GLT8D1, GLT8D2, GYG1, GYG2, GYS1, GYS2, HAS1, HAS2, HAS3, HEXA, HEXB, LALBA, LARGE2, LFNG, LOC699789, LOC709132, LOC709234, LOC716161, LOC722582, MFNG, MGAT1, MGAT2, MGAT3, MGAT4A, MGAT4B,
MGAT4C, MGAT4D, MGAT4E, MGAT4F, MGAT5, MGAT5B, NDUFA9, OGT, PIGA, PIGB, PIGM, PIGP, PIGQ, PIGV, PIGZ, PLOD3, POFUT1, POFUT2, POFUT3, POFUT4, POGLUT1, POGLUT2, POMGNT1, POMGNT2, POMT1,
POMT2, PYGB, PYGL, PYGM, QTGAL, QTMAN, RFNG, STT3A, STT3B, TMEM260, TMTC1, TMTC2, TMTC3, TMTC4, UGCG, UGGT1, UGGT2, UGT1A1, UGT2B33, UGT2B9*2

GO term: hexosyltransferase activity
Catalysis of the transfer of a hexosyl group from one compound (donor) to another (acceptor).
Identifier: GO:0016758
Synonyms: transferase activity, transferring hexosyl groups
Parent terms: is a glycosyltransferase activity
Child terms with annotated genes: mannosyltransferase activity (23); 1,4-alpha-glucan branching enzyme activity (1); 4-alpha-glucanotransferase activity (1); oligosaccharyl transferase activity (2); 1,4-alpha-oligoglucan phosphorylase activity (4); acetylglucosaminyltransferase activity (43); acetylgalactosaminyltransferase activity (31); galactosyltransferase activity (23); fucosyltransferase activity (11); peptidoglycan glycosyltransferase activity (1); glucuronosyltransferase activity (25); glucosyltransferase activity (23); hyaluronan synthase activity (3)
